GO term: follicle-stimulating hormone signaling pathway
Species: Xenopus tropicalis
Database: Gene Ontology annotations
Description: A G protein-coupled receptor signaling pathway initiated by follicle-stimulating hormone binding to its receptor on the surface of a target cell, and ending with the regulation of a downstream cellular process.
Identifier: GO:0042699
Synonyms: follicle stimulating hormone signaling pathway; follicle stimulating hormone signalling pathway; follicle-stimulating hormone signalling pathway
Parent terms: is a G protein-coupled receptor signaling pathway; is a ovulation cycle process; part of ovarian follicle development
Aspect: biological process
Evidence codes: IBA biological aspect of ancestor

Genes annotated directly (2):
- fshb (follicle stimulating hormone subunit beta): involved in, IBA
- fshr (follicle stimulating hormone receptor): involved in, IBA
